response to superoxide
Sus scrofa, Gene Ontology annotations

Any process that results in a change in state or activity of a cell or an organism (in terms of movement, secretion, enzyme production, gene expression, etc.) as a result of a superoxide stimulus. Superoxide is the anion, oxygen-, formed by addition of one electron to dioxygen (O2) or any compound containing the superoxide anion.

Identifier: GO:0000303
Parent terms: is a response to oxygen radical
Child terms with annotated genes: cellular response to superoxide (10)
Aspect: biological process
Evidence codes: IEA electronic annotation; ISS sequence or structural similarity

Genes annotated directly (2):
- SOD1 (superoxide dismutase 1): involved in, IEA; ISS
- SOD2 (superoxide dismutase 2): involved in, IEA

Further genes annotated to more specific terms (8):
ADPRS, APOA4, CCS, CYGB, MB, MT3, PRDX2, SOD3
